amino acid transmembrane import into vacuole
Candidozyma auris, Gene Ontology annotations

The directed movement of amino acids into the vacuole across the vacuolar membrane.

Identifier: GO:0032975
Synonyms: vacuolar amino acid import
Parent terms: is a amino acid transmembrane transport; is a vacuolar transmembrane transport
Child terms with annotated genes: basic amino acid transmembrane import into vacuole (2); neutral amino acid transmembrane import into vacuole (1); glutamate transmembrane import into vacuole (1); L-tyrosine transmembrane import into vacuole (1); asparagine transmembrane import into vacuole (1)
Aspect: biological process
Evidence codes: IEA electronic annotation

Genes annotated directly (1):
- B9J08_001929: acts upstream of or within, IEA

Further genes annotated to more specific terms (1):
- B9J08_002274
